Organism: Homo sapiens
Source: Harmonizome
Disease-gene interactions from manually curated literature

Limb-girdle muscular dystrophy type 2F: SGCD
Vitelliform Macular Dystrophy: PRPH2, BEST1
  A macular degeneration that can cause progressive vision loss, it is characterized by the disruption of cells in a small area near the center of the retina, the macula. (Human Disease Ontology, DOID_0050661)
Limb-girdle muscular dystrophy, type 2C: SGCG
Dentinogenesis imperfecta, shields type 3: DSPP
  Dentinogenesis imperfecta type 3 (DGI-3) is a rare, severe form of dentinogenesis imperfecta (DGI, see this term) characterized by opalescent primary and permanent teeth, marked attrition, large pulp chambers, multiple pulp exposure and shell teeth radiographically (i.e. teeth which appear hollow due to dentin hypotrophy). (Orphanet Rare Disease Ontology, Orphanet_166265)
Nemaline myopathy 1: TPM3
Desmoid disease, hereditary: APC
Lattice corneal dystrophy type 1: TGFBI
  Type I lattice corneal dystrophy (LCDI) is a frequent form of stromal corneal dystrophy (see this term) characterized by a network of delicate interdigitating branching filamentous opacities within the cornea with progressive visual impairment and no systemic manifestations. (Orphanet Rare Disease Ontology, Orphanet_98964)
Erythrokeratodermia, Progressive Symmetric: GJB3, GJB4
Microphthalmia, Syndromic 5: OTX2
Glomerulopathy with fibronectin deposits: FN1
  Fibronectin glomerulopathy is a hereditary kidney disease characterized by proteinuria, type IV renal tubular acidosis, microscopic hematuria and hypertension that may lead to end-stage renal failure in the second to sixth decade of life. (Orphanet Rare Disease Ontology, Orphanet_84090)
LYMPHEDEMA, HEREDITARY, IC: GJC2
Hypoprebetalipoproteinemia, Acanthocytosis, Retinitis Pigmentosa, And Pallidal Degeneration: PANK2
Generalized Epilepsy With Febrile Seizures Plus, Type 6: GEFSP6
Inflammatory Bowel Disease 20: IBD20
Muscular Dystrophy, Limb-Girdle, Type 2L: ANO5
OCCULT MACULAR DYSTROPHY: RP1L1
  A macular degeneration that is characterized by a central cone dysfunction leading to a loss of vision with a normal fundus and normal fluorescein angiography findings. (Human Disease Ontology, DOID_0050578)
Bloom Syndrome: UNG, BLM
  OMIM mapping confirmed by DO. [SN]. (Human Disease Ontology, DOID_2717)
Spastic Paraplegia, Hereditary: TECPR2, CYP7B1, PQBP1, PNPLA6
Esophagitis, Peptic: CXCL8, MPO, HRH2, GAST, HSPA1A
Bone Cysts, Aneurysmal: ANBC
MONONEUROPATHY OF THE MEDIAN NERVE, MILD: SH3TC2
Plaque, Amyloid: APP
Osseous Heteroplasia, Progressive: GNAS
Cardiomyopathy, Dilated, 1M: CSRP3
Insect Bites and Stings: SCN10A
Oncocytoma, renal: FLCN
Anxiety, Separation: DRD4
Corneal dystrophy Avellino type: TGFBI
Aneurysm, Intracranial Berry, 7: ANIB7
Asphyxiating Thoracic Dystrophy 2: IFT80

Collection: CTD Gene-Disease Associations
